Organism: Homo sapiens
Source: Human Phenotype Ontology gene annotations

Genes with this phenotype in their diseases (2):
- INTU (inturned planar cell polarity protein): short-rib thoracic dysplasia 20 with polydactyly (OMIM:617925)
- ACAN (aggrecan): Spondyloepimetaphyseal dysplasia, aggrecan type (ORPHA:171866, very frequent); spondyloepimetaphyseal dysplasia, aggrecan type (OMIM:612813, 3/3)

Phenotype: Absent nasal bridge
Identifier: HP:0005285
Synonyms: Absent bridge of nose; Agenesis of bridge of nose; Agenesis of nasal bridge; Missing bridge of nose; Missing nasal bridge
Parent terms: is a Abnormal nasal bridge morphology
